# zeta DNA polymerase complex

Organism: Xenopus tropicalis
Source: Gene Ontology annotations
Aspect: cellular component
Evidence codes: IBA biological aspect of ancestor; IEA electronic annotation; ISS sequence or structural similarity

A heterodimeric DNA polymerase complex that catalyzes error-prone DNA synthesis in contexts such as translesion synthesis and double-stranded break repair. First characterized in Saccharomyces, in which the subunits are Rev3p and Rev7p; a third protein, Rev1p, is often associated with the polymerase dimer.

Genes annotated directly (2):
- mad2l2 (mitotic arrest deficient 2 like 2): part of, ISS; IBA
- rev3l (REV3 like, DNA directed polymerase zeta catalytic subunit): part of, IEA; IBA

Identifier: GO:0016035
Parent terms: is a DNA polymerase complex
